Organism: Caenorhabditis elegans
Source: Gene Ontology annotations
Aspect: biological process
Evidence codes: IBA biological aspect of ancestor

Genes annotated directly (1):
- W09G3.8 (Immediate early response 3-interacting protein 1): involved in, IBA

GO term: positive regulation of extracellular matrix constituent secretion
Any process that increases the rate, frequency, or extent of the controlled release of molecules that form the extracellular matrix, including carbohydrates and glycoproteins by a cell or a group of cells.
Identifier: GO:0003331
Parent terms: is a regulation of extracellular matrix constituent secretion; is a positive regulation of extracellular matrix organization; is a positive regulation of secretion by cell
Regulates: positively regulates extracellular matrix constituent secretion
